microRNA set: AZIN1
Species: Homo sapiens
Database: miEAA, miRTarBase mature

microRNAs (34):
hsa-miR-124-5p hsa-miR-17-5p hsa-miR-186-5p hsa-miR-192-3p hsa-miR-19a-3p hsa-miR-19b-3p hsa-miR-2110 hsa-miR-2116-5p hsa-miR-22-5p hsa-miR-297 hsa-miR-30a-5p hsa-miR-30b-5p hsa-miR-30c-5p hsa-miR-30d-5p hsa-miR-30e-5p hsa-miR-3149 hsa-miR-379-3p hsa-miR-380-3p hsa-miR-411-3p hsa-miR-4271 hsa-miR-433-3p hsa-miR-4423-5p hsa-miR-4495 hsa-miR-4506 hsa-miR-4677-5p
hsa-miR-4725-3p hsa-miR-567 hsa-miR-578 hsa-miR-633 hsa-miR-643 hsa-miR-6501-5p hsa-miR-675-3p hsa-miR-6780b-5p hsa-miR-744-3p
